# phosphate ion transmembrane transport (GO:0035435)

Organism: Drosophila melanogaster
Source: FlyEnrichr library GO Biological Process 2018
Set type: genes annotated to a Gene Ontology biological process

Genes (9):
Bmcp, CG16736, Dic1, Dic2, Dic3, Dic4, Mpcp1, Mpcp2, NaPi-III
